juvenile polyposis-hereditary hemorrhagic telangiectasia syndrome
Homo sapiens, Alliance of Genome Resources disease annotations

A syndrome characterized by hamartomatous polyps in the gastrointestinal tract, telangiectases of the skin, and oral and nasal mucosa, epistaxis, and arteriovenous malformations of the lungs, liver, brain, and gastrointestinal tract that has material basis in heterozygous mutation in the SMAD4 gene on chromosome 18q21.2.

Identifier: DOID:0111543
Synonyms: generalized juvenile polyposis with pulmonary arteriovenous malformation; hereditary hemorrhagic telangiectasia with juvenile polyposis coli; JP/HHT SYNDROME; JP-HHT; JPHHT Syndrome; JPHT
Parent terms: is a juvenile polyposis syndrome; is a hereditary hemorrhagic telangiectasia
Evidence codes: IAGP association of genotype and phenotype

Associated genes (1):
- SMAD4 (SMAD family member 4): implicated, IAGP PMID:20101697; IAGP PMID:15031030; IAGP
